Organism: Mus musculus
Source: Alliance of Genome Resources curated wild-type expression
Aspect: anatomical structure

Genes expressed here (144):
- 0610005C13Rik (RIKEN cDNA 0610005C13 gene): (TS28, RNA in situ)
- Aadac (arylacetamide deacetylase): (TS28, RNA in situ)
- Aadat (aminoadipate aminotransferase): (TS28, RNA in situ)
- Acadm (acyl-Coenzyme A dehydrogenase, medium chain): (TS28, RNA in situ)
- Acox2 (acyl-Coenzyme A oxidase 2, branched chain): (TS28, RNA in situ)
- Acsl1 (acyl-CoA synthetase long-chain family member 1): (TS28, RNA in situ)
- Acsm1 (acyl-CoA synthetase medium-chain family member 1): (TS28, RNA in situ)
- Actc1 (actin, alpha, cardiac muscle 1): (TS28, RNA in situ)
- Adh1 (alcohol dehydrogenase 1 (class I)): (TS28, RNA in situ)
- Afm (afamin): (TS28, RNA in situ)
- Akr1c6 (aldo-keto reductase family 1, member C6): (TS28, RNA in situ)
- Aldh1l1 (aldehyde dehydrogenase 1 family, member L1): (TS28, RNA in situ)
- Aldh9a1 (aldehyde dehydrogenase 9, subfamily A1): (TS28, RNA in situ)
- Aldoa (aldolase A, fructose-bisphosphate): (TS28, RNA in situ)
- Aldob (aldolase B, fructose-bisphosphate): (TS28, RNA in situ)
- Anpep (alanyl aminopeptidase, membrane): (TS28, RNA in situ)
- Ap1m2 (adaptor protein complex AP-1, mu 2 subunit): (TS28, RNA in situ)
- Apom (apolipoprotein M): (TS28, RNA in situ)
- Aqp1 (aquaporin 1): (TS28, RNA in situ); (TS28, immunohistochemistry)
- Aqp11 (aquaporin 11): (TS28, RNA in situ)
- Ass1 (argininosuccinate synthetase 1): (TS28, RNA in situ)
- Atp1b1 (ATPase, Na+/K+ transporting, beta 1 polypeptide): (TS28, RNA in situ)
- Atp6v1e1 (ATPase, H+ transporting, lysosomal V1 subunit E1): (TS28, RNA in situ)
- Azgp1 (alpha-2-glycoprotein 1, zinc): (TS28, RNA in situ)
- Bsnd (barttin CLCNK type accessory beta subunit): (TS28, RNA in situ)
- C130073F10Rik (RIKEN cDNA C130073F10 gene): (TS28, RNA in situ)
- C1qbp (complement component 1, q subcomponent binding protein): (TS28, RNA in situ)
- C1qtnf3 (C1q and tumor necrosis factor related protein 3): (TS28, RNA in situ)
- Ca4 (carbonic anhydrase 4): (TS28, RNA in situ)
- Ccnd1 (cyclin D1): (TS28, RNA in situ)
- Clcnka (chloride channel, voltage-sensitive Ka): (TS28, RNA in situ)
- Clcnkb (chloride channel, voltage-sensitive Kb): (TS28, RNA in situ)
- Cldn10 (claudin 10): (TS28, RNA in situ)
- Clrn3 (clarin 3): (TS28, RNA in situ)
- Coxfa4 (cytochrome c oxidase associated subunit FA4): (TS28, RNA in situ)
- Ctnnb1 (catenin beta 1): (TS28, RNA in situ)
- Cyp2j6 (cytochrome P450, family 2, subfamily j, polypeptide 6): (TS28, RNA in situ)
- Cyp4a12a (cytochrome P450, family 4, subfamily a, polypeptide 12a): (TS28, RNA in situ)
- Cyp4a12b (cytochrome P450, family 4, subfamily a, polypeptide 12B): (TS28, RNA in situ)
- Cyp7b1 (cytochrome P450, family 7, subfamily b, polypeptide 1): (TS28, RNA in situ)
- Dld (dihydrolipoamide dehydrogenase): (TS28, RNA in situ)
- Dlst (dihydrolipoamide S-succinyltransferase): (TS28, RNA in situ)
- Dnajc22 (DnaJ heat shock protein family (Hsp40) member C22): (TS28, RNA in situ)
- Eci2 (enoyl-Coenzyme A delta isomerase 2): (TS28, RNA in situ)
- Entpd5 (ectonucleoside triphosphate diphosphohydrolase 5): (TS28, RNA in situ)
- Eps8 (EGFR pathway substrate 8): (TS28, RNA in situ)
- Ezr (ezrin): (TS28, RNA in situ)
- Fabp3 (fatty acid binding protein 3, muscle and heart): (TS28, RNA in situ)
- Fggy (FGGY carbohydrate kinase domain containing): (TS28, RNA in situ)
- Fmo2 (flavin containing monooxygenase 2): (TS28, RNA in situ)
- Folr1 (folate receptor alpha): (TS28, RNA in situ)
- Fxyd2 (FXYD domain-containing ion transport regulator 2): (TS28, RNA in situ)
- Gad1 (glutamate decarboxylase 1): (TS28, RNA in situ)
- Gclc (glutamate-cysteine ligase, catalytic subunit): (TS28, RNA in situ)
- Gcnt1 (glucosaminyl (N-acetyl) transferase 1, core 2): (TS28, RNA in situ)
- Glul (glutamate-ammonia ligase): (TS28, RNA in situ)
- Gm2a (GM2 ganglioside activator protein): (TS28, RNA in situ)
- Gpi1 (glucose-6-phosphate isomerase 1): (TS28, RNA in situ)
- Gpx6 (glutathione peroxidase 6): (TS28, RNA in situ)
- Gss (glutathione synthetase): (TS28, RNA in situ)
- Gsta1 (glutathione S-transferase, alpha 1 (Ya)): (TS28, RNA in situ)
- Hhex (hematopoietically expressed homeobox): (TS28, RNA in situ)
- Hoxa13 (homeobox A13): (TS28, RNA in situ)
- Hpgd (hydroxyprostaglandin dehydrogenase 15 (NAD)): (TS28, RNA in situ)
- Hsd3b5 (hydroxy-delta-5-steroid dehydrogenase, 3 beta- and steroid delta-isomerase 5): (TS28, RNA in situ)
- Itga7 (integrin alpha 7): (TS28, RNA in situ)
- Kcnj1 (potassium inwardly-rectifying channel, subfamily J, member 1): (TS28, RNA in situ)
- Kcnj15 (potassium inwardly-rectifying channel, subfamily J, member 15): (TS28, RNA in situ)
- Klhdc8a (kelch domain containing 8A): (TS28, RNA in situ)
- Lamb1 (laminin B1): (TS28, RNA in situ)
- Lig1 (ligase I, DNA, ATP-dependent): (TS28, RNA in situ)
- Lrp2 (low density lipoprotein receptor-related protein 2): (TS28, RNA in situ)
- Ly6a (lymphocyte antigen 6 family member A): (TS28, RNA in situ)
- Lyplal1 (lysophospholipase-like 1): (TS28, RNA in situ)
- Me3 (malic enzyme 3, NADP(+)-dependent, mitochondrial): (TS28, RNA in situ)
- Mt1 (metallothionein 1): (TS28, RNA in situ)
- Mtcl1 (microtubule crosslinking factor 1): (TS28, RNA in situ)
- Napsa (napsin A aspartic peptidase): (TS28, RNA in situ)
- Ndel1 (nudE neurodevelopment protein 1 like 1): (TS28, RNA in situ)
- Negr1 (neuronal growth regulator 1): (TS28, RNA in situ)
- Nr1h4 (nuclear receptor subfamily 1, group H, member 4): (TS28, RNA in situ)
- Nudt19 (nudix hydrolase 19): (TS28, RNA in situ)
- Pepd (peptidase D): (TS28, RNA in situ)
- Pipox (pipecolic acid oxidase): (TS28, RNA in situ)
- Plau (plasminogen activator, urokinase): (TS28, RNA in situ)
- Por (cytochrome p450 oxidoreductase): (TS28, RNA in situ)
- Prdx1 (peroxiredoxin 1): (TS28, RNA in situ)
- Prnp (prion protein): (TS28, RNA in situ)
- Prss8 (serine protease 8 (prostasin)): (TS28, RNA in situ)
- Pter (phosphotriesterase related): (TS28, RNA in situ)
- Rbm47 (RNA binding motif protein 47): (TS28, RNA in situ)
- Rcc1 (regulator of chromosome condensation 1): (TS28, RNA in situ)
- Serpina1c (serine (or cysteine) peptidase inhibitor, clade A, member 1C): (TS28, RNA in situ)
- Slc12a1 (solute carrier family 12, member 1): (TS28, RNA in situ)
- Slc12a8 (solute carrier family 12 (potassium/chloride transporters), member 8): (TS28, RNA in situ)
- Slc16a10 (solute carrier family 16 (monocarboxylic acid transporters), member 10): (TS28, RNA in situ)
- Slc16a7 (solute carrier family 16 (monocarboxylic acid transporters), member 7): (TS28, RNA in situ)
- Slc17a3 (solute carrier family 17 (sodium phosphate), member 3): (TS28, RNA in situ)
- Slc18a1 (solute carrier family 18 (vesicular monoamine), member 1): (TS28, RNA in situ)
- Slc19a1 (solute carrier family 19 (folate transporter), member 1): (TS28, RNA in situ)
- Slc22a12 (solute carrier family 22 (organic anion/cation transporter), member 12): (TS28, RNA in situ)
- Slc22a13 (solute carrier family 22 (organic cation transporter), member 13): (TS28, RNA in situ)
- Slc22a19 (solute carrier family 22 (organic anion transporter), member 19): (TS28, RNA in situ)
- Slc22a2 (solute carrier family 22 (organic cation transporter), member 2): (TS28, RNA in situ)
- Slc23a1 (solute carrier family 23 (nucleobase transporters), member 1): (TS28, RNA in situ)
- Slc25a3 (solute carrier family 25 (mitochondrial carrier, phosphate carrier), member 3): (TS28, RNA in situ)
- Slc25a5 (solute carrier family 25 (mitochondrial carrier, adenine nucleotide translocator), member 5): (TS28, RNA in situ)
- Slc33a1 (solute carrier family 33 (acetyl-CoA transporter), member 1): (TS28, RNA in situ)
- Slc35a3 (solute carrier family 35 (UDP-N-acetylglucosamine (UDP-GlcNAc) transporter), member 3): (TS28, RNA in situ)
- Slc3a1 (solute carrier family 3, member 1): (TS28, RNA in situ)
- Slc47a1 (solute carrier family 47, member 1): (TS28, RNA in situ)
- Slc5a1 (solute carrier family 5 (sodium/glucose cotransporter), member 1): (TS28, RNA in situ)
- Slc5a3 (solute carrier family 5 (inositol transporters), member 3): (TS28, RNA in situ)
- Slc67a1 (solute carrier family 67 member 1): (TS28, RNA in situ)
- Slc6a13 (solute carrier family 6 (neurotransmitter transporter, GABA), member 13): (TS28, RNA in situ)
- Slc6a15 (solute carrier family 6 (neurotransmitter transporter), member 15): (TS28, RNA in situ)
- Slc6a18 (solute carrier family 6 (neurotransmitter transporter), member 18): (TS28, RNA in situ)
- Slc6a20b (solute carrier family 6 (neurotransmitter transporter), member 20B): (TS28, RNA in situ)
- Slc7a13 (solute carrier family 7, (cationic amino acid transporter, y+ system) member 13): (TS28, RNA in situ)
- Slc7a9 (solute carrier family 7 (cationic amino acid transporter, y+ system), member 9): (TS28, RNA in situ)
- Slc9a8 (solute carrier family 9 (sodium/hydrogen exchanger), member 8): (TS28, RNA in situ)
- Slco1a1 (solute carrier organic anion transporter family, member 1a1): (TS28, RNA in situ)
- Slco1a6 (solute carrier organic anion transporter family, member 1a6): (TS28, RNA in situ)
- Slco4c1 (solute carrier organic anion transporter family, member 4C1): (TS28, RNA in situ)
- Snrpa1 (small nuclear ribonucleoprotein polypeptide A'): (TS28, RNA in situ)
- Spp1 (secreted phosphoprotein 1): (TS28, RNA in situ)
- Syne4 (spectrin repeat containing, nuclear envelope family member 4): (TS28, RNA in situ)
- Tcn2 (transcobalamin 2): (TS28, RNA in situ)
- Tinag (tubulointerstitial nephritis antigen): (TS28, RNA in situ)
- Tmem176a (transmembrane protein 176A): (TS28, RNA in situ)
- Tmt1b (thiol methyltransferase 1B): (TS28, RNA in situ)
- Tnnc1 (troponin C, cardiac/slow skeletal): (TS28, RNA in situ)
- Tpi1 (triosephosphate isomerase 1): (TS28, RNA in situ)
- Trmt10c (tRNA methyltransferase 10C, mitochondrial RNase P subunit): (TS28, RNA in situ)
- Ttr (transthyretin): (TS28, RNA in situ)
- Ube4b (ubiquitination factor E4B): (TS28, RNA in situ)
- Ugt1a2 (UDP glucuronosyltransferase 1 family, polypeptide A2): (TS28, RNA in situ)
- Ugt1a6b (UDP glucuronosyltransferase 1 family, polypeptide A6B): (TS28, RNA in situ)
- Ugt2b34 (UDP glucuronosyltransferase 2 family, polypeptide B34): (TS28, RNA in situ)
- Umod (uromodulin): (TS28, RNA in situ); (TS28, immunohistochemistry)
- Uqcrh (ubiquinol-cytochrome c reductase hinge protein): (TS28, RNA in situ)
- Vil1 (villin 1): (TS28, RNA in situ)
- Vill (villin-like): (TS28, RNA in situ)
- Zfp7 (zinc finger protein 7): (TS28, RNA in situ)

Further genes annotated to more specific terms (7):
Aard Cdh11 Cldn6 Col18a1 Mmrn1 Slc27a2 Sostdc1

Structure: loop of Henle of outer stripe of outer medulla
Identifier: EMAPA:29665
Parent terms: part of outer stripe of outer medulla
Child terms with annotated genes: proximal straight tubule of outer stripe of outer medulla (69); distal straight tubule of outer stripe of outer medulla (27)
